GO0043305 negative regulation of mast cell degranulation
Mus musculus, miEAA, miRWalk GO mature

microRNAs (1):
mmu-miR-24-3p
